Organism: Homo sapiens
Source: ChEA3 tissue library, cervix
Content: genes co-expressed with the factor in samples of this tissue

Co-expressed genes (300):
TRIM40, GPR142, CP, FAM90A16, FAM90A9, CES1, BTBD17, AC234582.1, OR10N1P, SMCO4P1, AC010184.1, HES3, FGF17, PRR20A, PRR20B, PRR20D, PRR20E, FRG2LP, PRR20C, AC084121.17, HCG4B, FTH1, MRGPRG, MUC2, RAC1P2,
TMEM45B, OR8D1, HTR3A, MRGPRD, AC234582.2, DDX43P3, HELT, HLA-U, CKS1BP3, CGA, RPL13AP20, SLC22A24, CASP14, NTS, PAGE2B, RP11-113K21.3, NLRP9, POU3F1, PRDX3P3, PSAT1P3, AL109927.1, WFDC10B, GRK1, GABRR2, AP000438.4,
RP11-212D19.4, XXBAC-BPGBPG34I8.1, SCN10A, CFB, AC005943.2, SLC22A10, SBK3, HK2P1, RP11-570J4.2, GAGE2E, FAM90A8, AC073135.3, AP000593.6, ZIC3, CARD6, RP11-396M11.1, SLPI, TEKTL1, CRABP1, AC018638.1, OR6C76, RP11-599J14.2, SYDE1, GARIN1A, MUC1,
H2AB3, RP11-432M8.8, AC130360.8, TMEM158, LYPD2, AC002523.1, IL33R, AP000949.1, NID2, LIPK, WFDC3, RP11-756P10.1, RP11-88I21.1, ALX1, SMIM24, COL20A1, CAP2P1, OR7E104P, RP11-494O16.3, KB-1592A4.16, RP5-991C6.2, OR6C65, AC005077.14, TRIM43B, GTF3AP6,
AQP12A, ATP8A2P1, CA5BP1, SALL4P5, HLX, RP11-692C24.3, CPNE9, HLA-K, DNAJA4, EPHA8, SLC5A4P1, MMP23B, MTND4P9, CD68, RASGEF1C, UBASH3A, VCX3A, AC004057.1, PLP2, SLC38A8, USP17L24, USP17L25, USP17L26, CTD-2224J9.4, ALG1L11P,
CTD-2545M3.6, NUS1P1, PPAN-P2RY11, AC006548.19, HSPB1P2, FHL3, XXBAC-BPG170G13.31, CYP2AC1P, CTD-2135J3.4, TFR2, IER3, ANKRD60, KIAA0319, IGFL1P2, RPSAP50, RTRAF, GOLGA6B, UROC1, SIAH1P1, RP11-75L1.6, SNAI1, IGLJCOR18, LRRC3, CFAP161, RP11-466H18.1,
MED15P7, AGPAT2, SLC39A6, ABCG1, HHLA1, RP5-1087E8.2, RFPL4A, LTA, RP1-96H9.5, RP11-565P22.6, ANKRD30A, AC005777.3, OSMR, SMIM23, PLIN3, MAGEA8, VN1R96P, HSPD1P16, FAM90A28P, SFTA3, CIDEB, CSPG5, RFPL4AP1, RPS3AP30, AC017104.4,
SPANXN4, RHOT1P1, AC006449.1, AC006449.2, GLOD5, OR11N1P, TTC24, TPBG, FAM90A3, FAM90A4P, RP11-265D20.1, RP11-345I18.6, KRTAP10-6, BORCS8-MEF2B, CTD-2557P19.4, C1QL1, RP11-146E23.2, ANKRD30BP1, CTD-2318O12.1, SAMD1, EBLN1, APEX2, WIZ, SLC44A3-AS1, C1orf226,
RP11-28O3.1, FOLR1, PANX2, CORO7-PAM16, CCDC166, RP11-229P13.27, CTD-2012B7.1, TNRC18P2, AF196972.4, LCE1F, PRAMEF20, RP11-118M12.2, RP11-644F5.17, RP11-432M8.1, MT1CP, DNTTIP1, RP11-12D5.2, PLAC8L1, KCNH5, KCND1, TPSP2, FAM90A25P, CFAP144P1, RP11-757O6.6, EGLN3,
KIAA2013, IFITM10, PRM1, NTSR2, RP11-12D5.3, AC012671.2, STAT5A, KLF5, ALG1L14P, FGB, TRIM74, RP11-377K22.2, GPRC5A, HK2, SPATA31E2P, HHLA2, RP11-274B21.5, GS1-115M3.4, ATF5, MOB3A, RP11-326C3.4, CST9LP2, KRTAP19-3, RP11-206P5.2, AC096582.8,
HYI, RP11-666O2.1, ANP32BP2, CDA, RP5-882O7.1, OSBP2, BANF1P2, IGFBP3, ERRFI1, RP11-295H24.3, SRMS, RP11-927P21.9, ADM, MLKL, AC004006.2, PRR20FP, RAB28P3, RP11-291H24.1, TGIF2LY, CTC-756D1.1, CCER1, PCOTH, SP2, LDLRAD3, SAMD10,
AP000358.5, VN1R7P, DEFB115, UNC93B3, KRTAP9-12P, AC000111.4, CCDC86, AC005154.8, RP11-162O12.1, MRPS16P2, TIMD4, HSPA1A, CH17-184J24.1, SLC5A11, AK6P2, CA9, REXO1L2P, MTND1P28, RP11-474C8.5, XTBD1P3, CTC-661I16.2, OR7E90P, RP11-27G13.5, RP11-767C6.1, RP11-750I4.2

Transcription factor: SOX3 (SRY-box transcription factor 3)
